Gene set: Pulmonary Alveolar Type II Cells
Species: Homo sapiens
Database: Enrichr library PanglaoDB Augmented 2021
Set type: marker genes of a cell type
Resource: https://panglaodb.se/

Genes (135):
- SLC44A4 (solute carrier family 44 member 4)
- PGC (progastricsin)
- TREM2 (triggering receptor expressed on myeloid cells 2)
- SLAMF8 (SLAM family member 8)
- MPZL2 (myelin protein zero like 2)
- DEFB1 (defensin beta 1)
- C1QA (complement C1q A chain)
- CD68 (CD68 molecule)
- FMO2 (flavin containing dimethylaniline monoxygenase 2)
- DUOXA1 (dual oxidase maturation factor 1)
- ABCA3 (ATP binding cassette subfamily A member 3)
- CYP4B1 (cytochrome P450 family 4 subfamily B member 1)
- CCL18 (C-C motif chemokine ligand 18)
- AMY1C (amylase alpha 1C)
- SFTA3 (surfactant associated 3)
- IFI27 (interferon alpha inducible protein 27)
- ST14 (ST14 transmembrane serine protease matriptase)
- SFTA2 (surfactant associated 2)
- CD36 (CD36 molecule (CD36 blood group))
- TMEM176B (transmembrane protein 176B)
- FBP1 (fructose-bisphosphatase 1)
- NAPSA (napsin A aspartic peptidase)
- NRN1 (neuritin 1)
- TYMP (thymidine phosphorylase)
- KLF4 (KLF transcription factor 4)
- LPCAT1 (lysophosphatidylcholine acyltransferase 1)
- GGTLC1 (gamma-glutamyltransferase light chain 1)
- PPP1R14C (protein phosphatase 1 regulatory inhibitor subunit 14C)
- CXCL2 (C-X-C motif chemokine ligand 2)
- IRX1 (iroquois homeobox 1)
- SLC34A2 (solute carrier family 34 member 2)
- SCGB1A1 (secretoglobin family 1A member 1)
- S100G (S100 calcium binding protein G)
- MS4A4A (membrane spanning 4-domains A4A)
- SDC1 (syndecan 1)
- SDR16C5 (short chain dehydrogenase/reductase family 16C member 5)
- CLIC6 (CLIC family member 6)
- TACSTD2 (tumor associated calcium signal transducer 2)
- CLDN18 (claudin 18)
- DDX3Y (DEAD-box helicase 3 Y-linked)
- THBD (thrombomodulin)
- ABCD3 (ATP binding cassette subfamily D member 3)
- FPR3 (formyl peptide receptor 3)
- PDZK1IP1 (PDZK1 interacting protein 1)
- CXCL9 (C-X-C motif chemokine ligand 9)
- C1QC (complement C1q C chain)
- SFTPA1 (surfactant protein A1)
- C1QB (complement C1q B chain)
- CFB (complement factor B)
- CAPN8 (calpain 8)
- EHF (ETS homologous factor)
- LYZ (lysozyme)
- CXCR2 (C-X-C motif chemokine receptor 2)
- C2 (complement C2)
- CEACAM6 (CEA cell adhesion molecule 6)
- SCD (stearoyl-CoA desaturase)
- CD14 (CD14 molecule)
- SAT1 (spermidine/spermine N1-acetyltransferase 1)
- NKX2-1 (NK2 homeobox 1)
- GRK2 (G protein-coupled receptor kinase 2)
- IL1R1 (interleukin 1 receptor type 1)
- MUC1 (mucin 1, cell surface associated)
- LRG1 (leucine rich alpha-2-glycoprotein 1)
- SIGLEC1 (sialic acid binding Ig like lectin 1)
- IL1B (interleukin 1 beta)
- PIGR (polymeric immunoglobulin receptor)
- DUOX2 (dual oxidase 2)
- SFTPB (surfactant protein B)
- SFTPC (surfactant protein C)
- AGER (advanced glycosylation end-product specific receptor)
- SFTPA2 (surfactant protein A2)
- S100A9 (S100 calcium binding protein A9)
- S100A14 (S100 calcium binding protein A14)
- CXCL17 (C-X-C motif chemokine ligand 17)
- TNFSF10 (TNF superfamily member 10)
- TNFAIP2 (TNF alpha induced protein 2)
- TPSAB1 (tryptase alpha/beta 1)
- SFTPD (surfactant protein D)
- TMEM176A (transmembrane protein 176A)
- CSF1R (colony stimulating factor 1 receptor)
- TFCP2L1 (transcription factor CP2 like 1)
- DUOXA2 (dual oxidase maturation factor 2)
- FOLR2 (folate receptor beta)
- MARCO (macrophage receptor with collagenous structure)
- SLPI (secretory leukocyte peptidase inhibitor)
- CRLF1 (cytokine receptor like factor 1)
- SCEL (sciellin)
- ZMYND15 (zinc finger MYND-type containing 15)
- SLCO2B1 (solute carrier organic anion transporter family member 2B1)
- SCGB3A1 (secretoglobin family 3A member 1)
- TNFSF13 (TNF superfamily member 13)
- HCAR2 (hydroxycarboxylic acid receptor 2)
- ALDH1A1 (aldehyde dehydrogenase 1 family member A1)
- RNASE1 (ribonuclease A family member 1, pancreatic)
- AGR3 (anterior gradient 3, protein disulphide isomerase family member)
- CEBPD (CCAAT enhancer binding protein delta)
- PPBP (pro-platelet basic protein)
- UBD (ubiquitin like modifier D)
- ALOX15B (arachidonate 15-lipoxygenase type B)
- WFDC2 (WAP four-disulfide core domain 2)
- SPINT1 (serine peptidase inhibitor, Kunitz type 1)
- CES1 (carboxylesterase 1)
- FAM3D (FAM3 metabolism regulating signaling molecule D)
- LCN2 (lipocalin 2)
- KRT16P2 (keratin 16 pseudogene 2)
- VSIG4 (V-set and immunoglobulin domain containing 4)
- SERPINA1 (serpin family A member 1)
- C3 (complement C3)
- IL1RN (interleukin 1 receptor antagonist)
- SLC6A14 (solute carrier family 6 member 14)
- SCNN1A (sodium channel epithelial 1 subunit alpha)
- ELF3 (E74 like ETS transcription factor 3)
- CCL19 (C-C motif chemokine ligand 19)
- RUNX3 (RUNX family transcription factor 3)
- LTF (lactotransferrin)
- ETV5 (ETS variant transcription factor 5)
- C1orf116 (chromosome 1 open reading frame 116)
- CXCL16 (C-X-C motif chemokine ligand 16)
- PRSS22 (serine protease 22)
- MRC1 (mannose receptor C-type 1)
- EGFL6 (EGF like domain multiple 6)
- CIMAP1B (ciliary microtubule associated protein 1B)
- SOAT1 (sterol O-acyltransferase 1)
- CTSE (cathepsin E)
- INMT (indolethylamine N-methyltransferase)
- SCNN1B (sodium channel epithelial 1 subunit beta)
- LAMB3 (laminin subunit beta 3)
- RBM47 (RNA binding motif protein 47)
- CEBPA (CCAAT enhancer binding protein alpha)
- STEAP4 (STEAP4 metalloreductase)
- ADGRF5 (adhesion G protein-coupled receptor F5)
- CCL21 (C-C motif chemokine ligand 21)
- CTNND1 (catenin delta 1)
- LAMP3 (lysosome associated membrane protein 3)
- CTSH (cathepsin H)
